L-asparagine:sodium symporter activity
Gallus gallus, Gene Ontology annotations

Enables the transfer of a solute or solutes from one side of a membrane to the other according to the reaction: L-asparagine(out) + Na+(out) = L-asparagine(in) + Na+(in).

Identifier: GO:0140901
Synonyms: asparagine:sodium symporter activity; sodium:asparagine symporter activity; sodium:L-asparagine symporter activity
Parent terms: is a neutral L-amino acid:sodium symporter activity; is a L-asparagine transmembrane transporter activity; is a alanine:sodium symporter activity
Aspect: molecular function
Evidence codes: ISS sequence or structural similarity

Genes annotated directly (1):
- SLC38A2 (solute carrier family 38 member 2): enables, ISS
